Organism: Mus musculus
Source: miEAA, GO Annotations indirect mature

microRNAs (4):
mmu-miR-223-3p, mmu-let-7b-5p, mmu-miR-297a-5p, mmu-miR-301b-3p

microRNA set: nuclear pore central transport channel (GO:0044613)
